Disease: immunodeficiency 31A
Species: Xenopus laevis
Database: Alliance of Genome Resources disease annotations
Description: A primary immunodeficiency disease characterized by impaired response to IFNG but not to INFA or IFNB resulting in increased susceptibility to mycobacterial infection that has material basis in heterozygous mutation in the STAT1 gene on chromosome 2q32.2.
Identifier: DOID:0111945
Synonyms: IMD31A; immunodeficiency 31A, mycobacteriosis, autosomal dominant; Mendelian susceptibility to mycobacterial diseases due to partial signal transducer and activator of transcription 1 deficiency; Mendelian susceptibility to mycobacterial diseases due to partial STAT1 deficiency; MSMD due to partial signal transducer and activator of transcription 1 deficiency; MSMD due to partial STAT1 deficiency
Parent terms: is a autosomal dominant disease; is a primary immunodeficiency disease
Evidence codes: IEA electronic annotation

Associated genes (2):
- stat1.L (signal transducer and activator of transcription 1 L homeolog): implicated via orthology, IEA based on STAT1 (Hsa)
- stat1.S (signal transducer and activator of transcription 1 S homeolog): implicated via orthology, IEA based on STAT1 (Hsa)
